Gene set: nedd9
Organism: Homo sapiens
Source: Harmonizome dataset GeneRIF Biological Term Annotations
Set type: biological term
Association: gene-biological term associations from literature-supported statements describing functions of genes
Measurement: association by literature curation
neural precursor cell expressed, developmentally down-regulated 9. The protein encoded by this gene is a member of the CRK-associated substrates family. Members of this family are adhesion docking molecules that mediate protein-protein interactions for signal transduction pathways. This protein is a focal adhesion protein that acts as a scaffold to regulate signaling complexes important in cell attachment, migration and invasion as well as apoptosis and the cell cycle. This protein has also been reported to have a role in cancer metastasis. Alternative splicing results in multiple transcript variants. [provided by RefSeq, Aug 2012] (NCBI Entrez Gene Database, 4739)

Genes (15):
RAC1, MMP14, PTK2, BCAR1, NEDD9, TIMP2, ITGB3, CDH1, HDAC6, GHR, TGFB1, MIR145, AURKA, SRC, CDH2
